# nitric-oxide synthase binding

Organism: Homo sapiens
Source: Harmonizome dataset GO Molecular Function Annotations 2023
Set type: molecular function
Association: gene-molecular function associations from curated gene annotations
Measurement: association by literature curation

Interacting selectively and non-covalently with the enzyme nitric-oxide synthase. (Gene Ontology, GO_0050998)

Genes (7):
CAV1, NOS1AP, DMD, ACTB, ATP2B4, SCN5A, SNTA1

Link: http://amigo.geneontology.org/amigo/term/GO:0050998
